Organism: Schizosaccharomyces pombe
Source: Gene Ontology annotations
Aspect: molecular function
Evidence codes: IBA biological aspect of ancestor; IEA electronic annotation; ISS sequence or structural similarity

Genes annotated directly (2):
- acl1: enables, IEA; IBA
- acl2: enables, IEA; ISS

GO term: ATP citrate synthase activity
Catalysis of the reaction: acetyl-CoA + ADP + H+ + oxaloacetate + phosphate = ATP + citrate + CoA.
Identifier: GO:0003878
Synonyms: ATP-citrate (pro-S)-lyase activity
Parent terms: is a acyltransferase activity, acyl groups converted into alkyl on transfer
